# SHREC complex

Organism: Schizosaccharomyces pombe
Source: Gene Ontology annotations
Aspect: cellular component
Evidence codes: EXP inferred from experiment; IBA biological aspect of ancestor; IDA direct assay; IEA electronic annotation; NAS non-traceable author statement

A histone deacetylase complex that contains a core of four proteins -- Clr1, Clr2, Clr3, and Mit1 in fission yeast -- and localizes to all heterochromatic regions in the genome as well as some euchromatic sites. The complex is involved in regulating nucleosome positioning to assemble higher-order chromatin structures.

Genes annotated directly (4):
- clr3 (class 2 histone deacetylase Clr3): part of, IDA PMID:17289569; NAS PMID:17289569; EXP PMID:19111658
- clr2 (SHREC complex subunit Clr2): part of, IDA PMID:17289569; NAS PMID:17289569; EXP PMID:19111658; IEA; 1 more
- mit1 (SHREC complex ATP-dependent chromatin remodeller Mit1): part of, IDA PMID:17289569; NAS PMID:17289569; EXP PMID:19111658
- clr1 (SHREC complex intermodule linker subunit Clr1): part of, IDA PMID:17289569; NAS PMID:17289569; EXP PMID:19111658

Identifier: GO:0070824
Synonyms: Snf2/HDAC containing repressor complex; Snf2/Hdac repressive complex
Parent terms: is a NuRD complex
